Linear nucleus of the medulla
Mus musculus, Enrichr library Allen Brain Atlas

Set type: genes expressed above or below the brain average in a brain structure
Resource: http://www.brain-map.org/

Up-regulated or higher (301):
TP53BP2, Aanat, Eps8l1, Btbd6, Nt5c1b, Comtd1, Ptprm, Nup54, Gpr143, Cables2, Commd9, Scarb1, Nccrp1, Atad2b, Prmt3, Syk, Glb1l, Txnrd3, Slc15a5, Tacr2, Elovl2, Alg2, Adgre1, Slc9d1, Atg7,
Hal, Cavin1, Zfp800, Hjurp, Sms, Hoxc4, Hoxc11, Myo1a, Nr2c2ap, Dmxl1, Fsip2, Stox1, Cxcl16, Kcnh2, Fastkd1, Cdkl4, Sit1, Dcaf15, Aktip, KIAA0430, Rgs10, Il18bp, Sox11, Gja3, Epm2a,
Nsun5, ZNF804B, Sdr39u1, Prss37, Mrap2, Slc39a4, Cbr1, Lats1, Rfk, Tigd4, Cmc1, Srprb, Alkbh4, Rrm1, Ap3s2, Gnat3, Tyw2, Nkrf, Ube2r2, Pam16, Mbnl1, Atp5mf, Zfp654, Trim72, Pnkd,
Fstl1, Aspg, Btnl9, Pglyrp2, Aph1a, Igsf6, Cass4, Alms1, Ankrd35, Mrpl19, Wnt4, Hmx1, Slc6a13, Tsc22d4, Aen, Mrm3, Atp4a, TAS2R1, Galnt12, Fance, Adam9, Eppk1, Mre11a, SLC22A24, Il17a,
Il1rl2, Spast, Usp8, Nup160, Dipk1a, Bpifb6, Gtf2b, Fam169a, Gls, Urb2, Zfp1, Ar, Hlx, Prps1l1, Adamdec1, Angptl2, Tm2d1, Pth1r, C8ORF59, Hapln1, Rbms1, Parp16, Mto1, Slc35b2, Cd48,
Kcnj1, Hnf1b, Smad6, Acbd3, Tyms, ZNF519, Tk1, Etv3, CMTM2, Pex14, Foxd2, Papss1, Ephb2, Akr1b10, Dnmt3a, Pax7, Gpr157, Msh2, Veph1, Qtrt2, Or10c1, Fbxo5, Eda2r, Vwa2, Tcirg1,
Itgax, Stbd1, Als2cl, Cxcl10, Flt1, Cela1, Mpp1, Hars1, Fmo3, Galr2, Nynrin, Pnpla6, Nod1, Tmem80, Zzz3, Gpr63, Ccdc102a, Kank1, Agap3, Thoc7, Gsdme, Hycc1, Plekhn1, Ethe1, Pigx,
Gsdmd, Eif3f, Ghrh, Pebp4, Gstm3, Anxa2, Gng11, Zbtb25, Trarg1, Mob3c, Mmrn2, Gne, Vdac3, Slc25a25, Or51s1, Atp1b4, Adamts3, Mrpl20, Zfp618, ZNF444, Nfe2l2, Adora3, Pms1, Prelid3a, Snapc5,
Tnfrsf12a, Msx2, Mmd2, Steap4, Pigz, Syt3, Tube1, Surf2, Scnn1g, Asb6, Cdk2ap1, Klhl24, Slc11a2, Golt1b, Rrp12, Zbtb1, Adamts14, Chpf, Pikfyve, Gfus, Rpap1, C11ORF73, Or13a1, Kcnk18, Chrnb1,
Rab32, Spata16, 2510039O18Rik, Wnt1, Cyp7a1, Cd151, Col14a1, Slc30a9, Nherf2, Acrbp, Cpne1, Mcc, Ptgr1, Folr2, Lipe, Stc1, Cln8, Xkr9, Ube2n, Krt28, Dlx5, Pax8, Exosc1, Plcb3, Slc4a8,
Cops9, Tdrd1, Myc, Mfsd1, Spata24, Ihh, Lsm3, Glb1l3, Ucp1, Gimap1-gimap5, Lrsam1, Grb7, B9d1, Zmpste24, Elovl6, C5ORF28, Rbm11, Tirap, Eif5, Atic, Itpr2, Stk32b, P2rx3, Hmgxb3, Mrpl10,
Dcun1d4, Flt4, Hsd17b7, Fgf21, Map3k11, Srpk3, Kcna7, Plxdc1, Wnt2b, REN, Pkp1, Ido1, Ghsr, Ptcd2, Xbp1, Timm17a, Eif4b, Slco1c1, T, Rnf168, Bicdl1, Cnn1, Dtd1, Prim1, Cep164,
Lsm4

Down-regulated or lower (300):
1700024G13Rik, A3galt2, Adnp2, Adpgk, Agbl5, Agmo, AKR1C4, Alg3, Alkbh7, Ankk1, Ano1, Apip, Apof, Aqp3, Arrdc5, Arsk, As3mt, Aspn, Atpsckmt, Bcl2l14, Bcl9, Bex4, C14ORF79, C17ORF98, C1qtnf2,
C3ORF52, C5ORF46, C6ORF163, C7ORF25, C8g, C8ORF76, C9ORF43, Ca13, Cabp5, Capg, Casp7, Ccdc154, Ccdc28a, Ccl25, Ccng1, Ccnj, Ccnyl1, Cd300e, Cdca3, Cdk5, Cenpp, Ces4a, Cfb, Chrac1, Ciita,
Clca1, Cldn8, Cnpy4, Col22a1, COMMD3-BMI1, Coq8b, Cpxm2, Crabp2, Crip1, Crip3, Crybb2, Crym, Cxcr1, CXORF66, Cybb, Cyp11a1, Cyyr1, Dapk2, Dctpp1, Ddb2, Ddx3x, Dera, Dhx8, Dnajc4, Dolk,
Ect2, Eef1g, Eno4, Epor, Ext2, Fam180a, Fancb, Fbxo48, Fcgr2b, Fcsk, Fermt1, Fiz1, Fmo1, Fndc8, Frmpd2, Fsd1l, Fshr, Fxyd1, Gemin4, Gna14, Gnpat, Gpat2, Gpr132, Gpr15, Gpr20,
Gsg1, Gucy2c, Hacl2, Hif3a, HIST2H2BF, Hyal1, Ido2, Ier3ip1, Ifit1bl2, Ifne, Ift38, Il4i1, Il9r, Kcnk15, KIAA1804, Klf15, Klhl31, Krt24, Krt34, Krt40, Krtcap3, Lgals2, Lipm, Lix1, Lmbrd1,
LOC102723899, LOC102723903, LOC730159, Lpo, Lrp4, Lrrc3b, Lsm6, Lsr, Lyg1, Lyg2, Lyplal1, Lzic, Magee2, Matn4, Megf6, Mesp1, Mettl8, Mis12, Mmp12, Mpg, Mpped2, Mrgprg, Ms4a2, Mtmr10, Myf6,
Myod1, Nadsyn1, Naga, Nars2, Ncoa3, Ndp, Nedd1, Neurl3, Nipal2, Nlrp2, Nlrp3, Nme8, Noto, Nox4, Nr2f1, Nt5c2, Nudt6, Nupr1, Or4d6, Or52i2, OR5J2, Or6a2, Or9a2, Oxgr1, Oxnad1,
P3h3, Parp8, Pdcd1, Pde5a, Pi15, Pigyl, Pla1a, Plac1, Plb1, Pnliprp2, Pnpla1, Ppil6, Ppp1r42, Pprc1, Prdm9, Prnd, Prrc1, Prss33, Psme1, Ptges2, Ptgis, Qpct, Ramp1, Rars2, Rassf1,
Rdh5, Rgr, Rhobtb2, Rictor, Rnase13, Rpp40, S100a8, Sardh, Sash3, Scgb3a2, Sec63, Sectm1b, Sell, Sema4c, Septin12, Sergef, SERPINA1, Sh2d7, Sh3tc1, Sh3yl1, Shisa2, Slc15a2, Slc16a5, Slc1a3, Gda,
Slc25a18, Slc25a35, Slc25a38, Slc26a11, Slc34a3, Slc39a1, Slc5a11, Slc5a9, Slc6a19, SLCO6A1, Smad9, Smagp, Smtn, Snai1, Spag8, Spam1, Spata2, Spata4, Sqor, Srpx2, Sytl4, Tab2, Tafa2, TAS2R10, Tbc1d13,
Tbc1d21, Tcea1, Tceanc, Tdp1, Tent5b, Tesk2, Tgfb1, Tinagl1, Tmem119, Tmem129, Tmem168, Tmem17, Tmem190, Tmem236, Tmem237, Tnfsf8, Traf4, Trappc9, Trp53rkb, Tsku, Ttc8, Ttll6, Txndc2, Ubqlnl, Ucma,
Ugt2a2, Ugt2b5, UGT2B7, Uhrf1, Vps13c, Vps54, Wdr17, Wls, Xpo1, Xrcc4, Xylt2, Zbtb11, Zbtb8a, Zbtb8b, Zc3h10, Zcchc9, Zfp354a, Zfp551, Zfp92, Zfpl1, Zic2, Zkscan17, ZNF334, Znrf4, Zxdc
